Organism: Schizosaccharomyces pombe
Source: PomBase single-locus phenotype annotations

Genes whose perturbation gives this phenotype (3):
- cds1 (replication checkpoint kinase cds1): cds1delta (deletion, Chromatin immunoprecipitation experiment) PMID:22024164
- mrc1 (claspin): mrc1delta (deletion, Chromatin immunoprecipitation experiment) PMID:22024164; mrc1delta (deletion, gel electrophoresis) PMID:21518960
- swi1 (replication fork protection complex subunit Swi1): swi1delta (deletion, gel electrophoresis) PMID:21518960

Further genes annotated to more specific terms (2):
- rad3 (ATR checkpoint kinase Rad3)
- rif1 (telomere length regulator Rif1)

Phenotype: increased origin firing efficiency
A regulation phenotype observed in the vegetative growth phase of the life cycle in which the probability that a DNA replication will initiate at a particular replication origin is higher than in wild type. In cells with increased origin firing efficiency, genomic DNA replication initiates from more origins than wild type, and is completed in more, smaller segments, than wild type.
Identifier: FYPO:0001249
Synonyms: increased origin firing efficiency during vegetative growth
Parent terms: is a abnormal regulation of mitotic DNA replication initiation
Child terms with annotated genes: increased origin firing efficiency in subtelomeric heterochromatin (3)
